# HOG1 (mitogen-activated protein kinase HOG1)

Organism: Saccharomyces cerevisiae
Source: TFLink, small- and large-scale evidence

Targets (163):
RNR3, PHO4, YNG1, CBP1, YOP1, MDM38, PHM7, PDI1, TUB3, TY1B-PL, SVP26, FMP45, MUD1, MDJ1, MGR1, BMT6, RPF1, ACO2, TY1B-GR3, SPT7, PDS5, RSC8, SPO77, VOA1, THO1,
SEY1, TY1A-ML1, TY1A-A, AMD2, HYP2, GPD1, ULA1, FMP25, CTK2, MIM1, RSM7, ERP2, DIP5, UTR5, GNP1, HXT5, AFT1, API2, TY2B-F, HAA1, NOP1, ATG31, PPH3, AGE1, ISC10,
BRP1, TDA4, STL1, PRM8, REC8, HSP12, AIM17, IRC5, RPS29A, PGM1, LAG2, TYW3, SSA1, GID7, CUE4, CGR1, GLK1, CRH1, TY1A-PR3, RAD7, PRM10, MTC7, ARO3, GPP1, HOG1,
DUR1, EFB1, KRE33, ADO1, TSR3, EFM4, PPT1, YAP1802, DIA3, VIK1, PMT7, ANP1, TY2B-DR1, PMA1, TY2A-DR1, TY1A-GR3, TY1B-PR3, RSM26, MPC3, ADH1, MTR3, MFM1, YRF1-6, CCW12, MAD1,
YGK1, ERV14, SMT3, ROT2, MCM3, TIF4631, HNT1, DCD1, CAR1, TPS1, SLO1, DCP1, SES1, ENT5, PEX25, COX14, UTP7, ATP1, BUD7, SNA2, CTR2, THI21, UBP9, PMD1, HBT1,
CYR1, SDH7, OM14, GPM1, DDR2, IME1, SNA4, GRH1, URA10, NTG1, AIM25, GPH1, CDC26, TSC13, TY1A-PL, KRE6, ASN2, YOX1, TSL1, ECM1, TDH3, CUE5, TY1B-ML1, BUD20, FYV6,
PTP3, CAF40, RPL11B, TY2A-F, RPA14, NNR2, REH1, PRR2, MSH4, GPP2, NCE102, PIL1, PUB1
